# XPA (XPA, DNA damage recognition and repair factor)

Organism: Homo sapiens
Source: ChEA3 tissue library, circulatory
Content: genes co-expressed with the factor in samples of this tissue

Co-expressed genes (300):
GIMAP7, WASHC2EP, RPL6P27, PA2G4P4, AC090602.2, AC002075.4, RP3-423B22.5, BATF, AL645728.1, RP11-434J24.2, AC145141.1, PTMAP8, SNRPFP1, MGC2752, RP11-543P15.1, ICOS, H3-5, RPS20P10, AC009413.2, AC093826.1, RP4-612B15.2, RP11-115A15.2, FANCD2OS, RP11-208P4.1, CD247,
RP11-486A14.1, CCDC174, RP11-416L21.1, RP11-175B9.3, RP11-325O24.5, RPL10P3, RP11-283C24.2, RP11-492M23.2, RP11-345J4.6, RP1-181J22.1, STAT4, RPL21P43, RP11-53I6.1, ATP1B4, COX7A2P2, RP11-332E4.1, RPL34P6, SH2D2A, PBX4, NBPF17P, RGCC, P2RY10, AC019129.1, RP11-360D2.2, CWC25,
FOSB, DTHD1, RP11-389O22.4, DBIP1, RP1-232L24.1, RPS20P24, TPRG1, RP11-67P15.1, RP11-346C16.4, ELOCP2, RPL34P31, RPS27P14, RP11-79E3.1, RPS27P25, EREG, EXD1, SAP18P2, RPL12P47, H3-3B, RP11-347C18.1, OR4A14P, RUNX3, AC007383.6, ODCP, RPL34P1,
RP11-20O24.1, RP11-325E5.4, GZMH, RP5-1052M9.1, CCDC62, WFDC8, CYP17A1, RP3-507I15.1, RPS7P6, CTD-2061E19.1, CXCR6, RP11-50D9.1, AC079922.2, RP11-415I12.1, RP11-1079K10.1, AC098614.1, SPATA31A7, CREM, TMC1, CTB-2L9.1, RPL10P14, PIWIL1, EIF4A1P13, RP11-445N18.3, H3P44,
CTD-2186M15.1, AC013404.1, AL691477.1, CTD-3193K9.1, RP5-1056L3.3, GZMK, IGHVII-44-3, RP11-390K5.1, RP11-289K10.1, RPL17P22, RPL23AP89, RP11-397E7.2, RP11-69L16.5, NPM1P27, AC004953.1, RPL34P26, DIRAS2, AC073610.5, CTD-2027G2.1, LIN28B, ZNF157, RP11-25I15.1, RPL17P2, RPL32P28, RBM48,
AC093106.6, AC079741.2, HCST, RPS20P2, RPSAP12, RP11-302F12.1, RPS20P21, RPL34P34, CTB-47B8.1, RP5-837I24.5, CALM1P1, ELOBP2, FTH1P10, RP11-402P6.3, RP11-402P6.4, CD2, ZEB2P1, SUN3, MTND3P25, RP11-435F13.2, CD52, NCF1C, RP5-1106E3.1, RPS15AP11, RP11-57C19.2,
RP11-126M14.1, RPL37P25, CIR1P1, RP11-435P24.2, AL928654.7, RP11-553E24.1, ZSCAN10, CTD-3214H19.12, RPL11P5, RPS17P2, AC007347.1, AP001052.1, SLC36A3, NBPF9, RP11-75L1.2, SELENOK, RPL23AP69, CCDC59, CTD-2218G20.1, RPS27P22, RP11-6C10.1, AP006285.1, AP006285.2, RPL17P51, RPS18P13,
UGT2B4, SYF2, ING3, FAR2P3, UBBP1, RP3-476K8.4, RP11-377K22.2, RP11-291H24.1, IGHVII-23-1, HSP90AA4P, RP11-10G12.1, AC093142.2, RP1-249H1.3, CTC-425K20.1, RPL21P7, RPS27AP3, RPL23AP91, TRBC2, CTB-1048E9.7, PSMA6P2, RPS27P23, IL1RN, TPT1P1, RP1-102E24.9, TMPRSS7,
ANKRD39, AC010733.5, RP11-351E7.2, RPL37AP8, FTH1P4, TPSB2, FAUP2, RPL21P131, RP11-269C4.1, IL12RB1, RPS17P5, AC096775.2, FDX1, RP11-366M4.1, RPL6P25, B2M, EZR, RP11-402L1.12, COXFA4P2, RPL34P3, PIK3R6, ASZ1, GADD45G, RPL23AP27, RP11-147K6.2,
RP4-654H19.2, RPS7P9, CTD-2301A4.1, RP11-383G10.3, ZNF181, AL049758.2, RP11-165H4.2, RP11-218F4.2, STMND1, RP11-543B16.1, RPL36AP55, RP11-166B14.1, RP11-195C7.2, RP11-227H15.7, RPL3P13, AC010677.5, HAUS3, CTC-340A15.1, ARHGAP9, FAUP1, NDUFA12, RPL36AP21, RPL7P60, RPL34P18, RP11-627K11.1,
AC097713.5, RP11-55K22.2, RP11-254A17.1, AC012671.2, ELOBP1, CCL5, RPL7P29, RP11-405L18.4, RPL21P129, RPS4XP4, RPL23AP73, RP11-1042B17.1, FTLP6, RP11-288E14.2, RPL26P3, RP11-496H15.2, AC098831.4, RP11-416H1.1, RP11-439A17.5, CDC42P2, TASL, RPL41P2, HECW1, NT5C3A, CST7,
SHCBP1L, BTG1, RPL30P5, CLEC2D, RP11-339A11.1, GPR183, RP11-112N23.1, RPL23AP46, KRT42P, NEU4, RPL37P15, AL355480.4, RPL26P34, RP11-318C24.1, RP11-452K12.6, RP11-690D19.1, BIK, RP11-118F2.2, IL23A, CD96, AC079354.6, FAM133DP, WNT10A, TMPRSS3, ATP5MKP1
